MYSM1 (Myb like, SWIRM and MPN domains 1)
Homo sapiens, ChEA3 tissue library, innate immunity

Content: genes co-expressed with the factor in samples of this tissue

Co-expressed genes (300):
ZC3H11A, UBR5, USP34, ASH1L, SON, PAXBP1, SMG1, SF3B1, ATG2B, ASXL2, SCAF8, NUFIP2, RLIM, YOD1, ARFGEF1, DDX3X, TET3, TRPM7, EP300, ZBTB11, CHD2, MYCBP2, RAB3GAP2, PRP4K, TRIP11,
PCF11, ZNF621, MED1, TRAPPC8, SLMAP, GPATCH2L, KLHL15, RANBP2, UBR2, ARIH1, STAG1, SBNO1, PPARGC1A, KHDC4, PPP4R3B, KANSL1, MON2, PIKFYVE, ZFP91, BRAF, PRRC2C, PHF8, ROCK1, NIPBL, TAF1,
MED13L, ERCC6L2, VPS13A, BPTF, KMT2C, LCORL, MED23, EDEM3, YTHDF3, USP32, NKTR, OTUD3, ATL2, MKLN1, CDK13, SOCS5, WDR26, CPEB4, PHC3, ZNF318, ZNF518A, ZBTB40, UBR4, DIDO1, WAC,
CBL, USP24, HELZ, DYRK1A, ANKHD1, RBM39, ANKRD17, ATXN1L, PAPOLA, LATS1, SOCS4, RMND5A, RNMT, STK35, SIRT1, ATM, RCOR1, ZFC3H1, NAA16, PPP6R3, BCLAF1, TXLNG, ARFGEF2, CHM, RFX7,
AFF4, BIRC6, OSBP, CHD1, PHF20L1, SETD2, GPATCH8, PDS5A, CCNT1, SP1, BDP1, SRSF11, HERC1, PTAR1, TASOR, VPS13C, STAG2, STRN, FNIP1, AVL9, SMC4, TNRC6A, IREB2, ZNF24, MEX3C,
ATG14, NFAT5, UBR1, SPTY2D1, INO80D, MED13, GABPA, INTS2, DNAJC27, ROCK2, RBM26, PKN2, GPBP1L1, SLTM, CEP192, FRYL, UHRF2, HIPK1, WASH5P, IKZF5, ZNF207, NR2C2, EPC2, DPP8, UBR3,
ZNF721, PDPK1, U2SURP, RBM33, ZKSCAN8, FBXW7, RBM27, KLHL24, WRN, PUM1, VIRMA, SCML2, RAPGEF6, SMG1P3, LCOR, VHL, PDXDC2P, LYST, ZNF644, UBXN7, ZBTB21, GLYR1, RCOR3, ZBED6, MOSMO,
ANKRD28, CREBRF, CHD9, OVGP1, DCAF8, SMG1P7, CCDC14, RNF169, SYNJ1, PIK3C2A, RGPD8, LTN1, FOXJ3, CCAR1, DCAF10, ZBTB34, LRPPRC, ZNF609, GOLGA8R, ADNP2, BEND3P3, DHX15, CUL3, CREBBP, UHMK1,
SOS2, ESYT2, PPP4R3A, KDM2A, TNKS2, SFPQ, MBTD1, CEP162, HERC2P9, EIF3A, TAX1BP1, LMTK2, GFI1, USP7, AGO3, SMC5, RP11-162G10.1, BRWD3, RALGAPB, AP1G1, YTHDC1, CNTF, TPP2, PIK3C3, NCOA2,
GOLGA8N, LMAN1, TMF1, TRIM33, CTD-2010I16.1, KANSL1L, BICRAL, UBAP2, WASHC2C, THUMPD1, TSC1, UTRN, PHIP, TSSK4, CCNT2, DLG1, ARK2N, TTC17, TNXB, GOLGA8M, PHF3, TRRAP, PPP1R12A, ZRANB2, PRRC1,
SPEN, SCAF11, TCERG1, UHRF2P1, MED14, PCM1, CEP350, AGO4, WNK1, CELF1, ARID4B, KRT18P60, TRIP12, PEX1, GATAD2B, SLC12A6, SLK, PPP3R1, SYNRG, REST, PUM2, DNHD1, POLR2A, IRX3, PPM1D,
BRD10, MTR, RP11-382B18.5, DNAH10, MIER3, CCDC15, AC159540.14, MLLT10, UPF2, ANKRD31, ANKRD36, TUT7, LEMD3, FNDC3A, SNX13, RP11-568G11.4, PP2D1, GABRR2, KAT6A, SREK1, USF3, GOLGA8J, NAALAD2, DHX36, EIF4G2
